Organism: Homo sapiens
Source: Harmonizome dataset GO Biological Process Annotations 2025
Set type: biological process
Association: gene-biological process associations from curated gene annotations
Measurement: association by literature curation

Genes (18):
- CDK11A (cyclin dependent kinase 11A)
- SUPT6H (SPT6 homolog, histone chaperone and transcription elongation factor)
- NCBP1 (nuclear cap binding protein subunit 1)
- SRPK3 (SRSF protein kinase 3)
- SAFB2 (scaffold attachment factor B2)
- SAFB (scaffold attachment factor B)
- PTCD2 (pentatricopeptide repeat domain 2)
- IWS1 (interacts with SUPT6H, CTD assembly factor 1)
- SRPK1 (SRSF protein kinase 1)
- KAT8 (lysine acetyltransferase 8)
- DHX9 (DExH-box helicase 9)
- CDK11B (cyclin dependent kinase 11B)
- RBM8A (RNA binding motif protein 8A)
- SLTM (SAFB like transcription modulator)
- ALKBH5 (alkB homolog 5, RNA demethylase)
- HDAC7 (histone deacetylase 7)
- MAGOHB (mago homolog B, exon junction complex subunit)
- SRPK2 (SRSF protein kinase 2)

Set: regulation of mRNA metabolic process
Any process that modulates the frequency, rate or extent of mRNA metabolic process. (Gene Ontology, GO_1903311)
Link: http://amigo.geneontology.org/amigo/term/GO:1903311
